negative regulation of short-term neuronal synaptic plasticity
Homo sapiens, Gene Ontology annotations

A process that decreases short-term neuronal synaptic plasticity, the ability of neuronal synapses to change in the short-term as circumstances require. Short-term neuronal synaptic plasticity generally involves increasing or decreasing synaptic sensitivity.

Identifier: GO:0048174
Synonyms: down regulation of short-term neuronal synaptic plasticity; down-regulation of short-term neuronal synaptic plasticity; downregulation of short-term neuronal synaptic plasticity
Parent terms: is a regulation of short-term neuronal synaptic plasticity; is a negative regulation of neurogenesis
Aspect: biological process
Evidence codes: IEA electronic annotation

Genes annotated directly (1):
- SYT4 (synaptotagmin 4): involved in, IEA
